# contractures, pterygia, and spondylocarpotarsal fusion syndrome

Organism: Xenopus tropicalis
Source: Alliance of Genome Resources disease annotations
Evidence codes: IEA electronic annotation

A syndrome that is characterized by permanently bent fingers, short stature, rocker-bottom or club feet, joints that are bent in a fixed position, union or webbing of the skin between the fingers, and/or webbing of the neck, inside bend of the elbows, back of the knees and armpits.

Associated genes (2):
- tpm2 (tropomyosin 2): implicated via orthology, IEA based on TPM2 (Hsa)
- chrng (cholinergic receptor, nicotinic gamma): implicated via orthology, IEA based on CHRNG (Hsa)

Further genes annotated to more specific terms (1):
LOC100495065

Identifier: DOID:0080110
Synonyms: Contractures, Pterygia, and Spondylocarpotarsal Fusion Syndromes; Escobar syndrome; EVMPS; familial pterygium syndrome; multiple pterygium syndrome; multiple pterygium syndrome, Escobar type
Parent terms: is a dysostosis; is a syndrome; is a malignant hyperthermia; is a Skin Abnormalities; is a Contracture; is a Multiple Abnormalities
Child terms with annotated genes: contractures, pterygia, and spondylocarpotarsal fusion syndrome 1A (1); contractures, pterygia, and spondylocarpotarsal fusion syndrome 1B (1)
